# histone methyltransferase complex (GO:0035097)

Organism: Caenorhabditis elegans
Source: WormEnrichr library GO Cellular Component 2018
Set type: genes annotated to a Gene Ontology cellular component

Genes (23):
ash-2, jmjd-3.1, R05G6.5, dpy-30, jmjd-2, row-1, wdr-5.1, rbbp-5, mes-6, sdz-12, swd-2.1, set-16, mep-1, utx-1, jmjd-3.3, jmjd-3.2, pis-1, rbr-2, swd-2.2, spr-3, lin-13, F26F4.8, wdr-5.3
